Organism: Homo sapiens
Source: miEAA, miRTarBase mature

microRNAs (13):
- hsa-miR-1276
- hsa-miR-192-5p
- hsa-miR-215-5p
- hsa-miR-3163
- hsa-miR-335-5p
- hsa-miR-4330
- hsa-miR-4659a-3p
- hsa-miR-4659b-3p
- hsa-miR-4761-5p
- hsa-miR-589-3p
- hsa-miR-676-5p
- hsa-miR-6875-3p
- hsa-miR-92a-3p

microRNA set: TBL1X
